Organism: Saccharomyces cerevisiae S288C
Source: Saccharomyces Genome Database phenotype annotations

Genes whose perturbation gives this phenotype (1):
- RIB7 (2,5-diamino-6-(ribosylamino)-4(3H)-pyrimidinone 5'-phosphate reductase): unspecified, classical genetics, The pyrimidine intermediate is labile. To identify the accumulated intermediate, it was condensed wi PMID:11947306

Phenotype: chemical compound accumulation: increased (2-amino-6,7-dimethyl-4-hydroxypteridine)
Parent terms: is a chemical compound accumulation: increased
